PRKD1 (Homo sapiens): relations recorded in MSigDB transcription factor motif sets

PRKD1 has its expression controlled by FOXO4; TCF3.